dorsal
Homo sapiens, Harmonizome dataset GeneRIF Biological Term Annotations

Dorsal is a geometric modifier describing parts of an organism relating to or situated near or on the back. For example, dorsal fin. (Experimental Factor Ontology, EFO_0001656)

Set type: biological term
Association: gene-biological term associations from literature-supported statements describing functions of genes
Measurement: association by literature curation

Genes (81):
KCNJ3, NOS1, ARF5, SOD1, HTR2A, SCGN, TRPM8, BDNF, TLR3, P2RX3, RAC1, ARF1, VEGFA, LRRK2, PGF, PAX6, PRKCD, WNT7A, CREB1, OPRM1, TRPV3, MET, CHRNA6, HTR1D, OPHN1,
DSCAM, VASP, SOD2, TRPA1, SHH, FXN, CALCA, KCNA2, GAL, TLR9, CNR1, GFRA1, CXCL10, HTR1A, FOS, SLC6A3, CACNA2D1, MRGPRX2, CYP17A1, SNCA, CORT, FGFR1, TTR, SCN8A, SLC22A5,
MAFA, SCN9A, SH3YL1, CDC42EP3, GRIN1, DRD2, HNF1B, CHMP2B, ACP3, GPHN, NTNG1, CALB1, TLR7, TPH2, IL31RA, ACTN1, GSK3B, PALLD, GFRA2, TH, S1PR3, NPPA, ITGA9, ACTN4, DRD1,
TRPV1, AQP3, ARAP1, SCN10A, NPFF, PTBP1
